Organism: Homo sapiens
Source: PTMsigDB
Category: kinase substrate sites curated by PhosphoSitePlus

Substrates and sites (27):
- MELK (maternal embryonic leucine zipper kinase): T167
- YAP1 (Yes1 associated transcriptional regulator): S127
- CDKN1A (cyclin dependent kinase inhibitor 1A): T80
- PAK1 (p21 (RAC1) activated kinase 1): T109
- NUAK2 (NUAK family kinase 2): T208
- P57059: T182
- MARK2 (microtubule affinity regulating kinase 2): T208
- PRKAA2 (protein kinase AMP-activated catalytic subunit alpha 2): T172
- STRADA (STE20 related adaptor alpha): T329; T419
- NUAK1 (NUAK family kinase 1): T211
- PRKAA1 (protein kinase AMP-activated catalytic subunit alpha 1): T183
- MARK1 (microtubule affinity regulating kinase 1): T215
- MARK3 (microtubule affinity regulating kinase 3): T211; S215
- SNRK (SNF related kinase): T173
- STK11 (serine/threonine kinase 11): T363; T185; T189; S428; T402; T336
- PRMT5 (protein arginine methyltransferase 5): T132; T144; T139
- MARK4 (microtubule affinity regulating kinase 4): T214
- SIRT1 (sirtuin 1): S615; S732; S669
- PTEN (phosphatase and tensin homolog): S380; T383; T382
- TP53 (tumor protein p53): S392; S15
- SMAD4 (SMAD family member 4): T77
- CRTC1 (CREB regulated transcription coactivator 1): S151
- SIK3 (SIK family kinase 3): T221
- PTBP1 (polypyrimidine tract binding protein 1): T138
- BRSK1 (BR serine/threonine kinase 1): T205; T189
- SIK2 (salt inducible kinase 2): T175
- BRSK2 (BR serine/threonine kinase 2): T174

Kinase: LKB1/STK11
